Organism: Mus musculus
Source: Alliance of Genome Resources disease annotations
Evidence codes: IEA electronic annotation

Associated genes (3):
- Mthfr (methylenetetrahydrofolate reductase): implicated via orthology, IEA based on MTHFR (Hsa)
- Agt (angiotensinogen): implicated via orthology, IEA based on AGT (Hsa)
- Ace (angiotensin I converting enzyme): marker via orthology, IEA based on Ace (Rno)

Disease: coarctation of the aorta
A congenital heart disease that is characterized by the luminal narrowing of the thoracic aortic arch, typically located just beyond the left subclavian artery. This narrowing creates an obstruction that can lead to significant cardiovascular complications, including systemic hypertension, left ventricular hypertrophy, and eventually heart failure.
Identifier: DOID:0051054
Synonyms: Aorta Coarctation; Aorta Dominant Coarctation; Aortic Coarctation; Aortic Coarctations; Coarctation of Aorta; Coarctation of Aorta Dominant
Parent terms: is a congenital heart disease
